negative regulation of microtubule polymerization or depolymerization
Rattus norvegicus, Gene Ontology annotations

Any process that stops, prevents, or reduces the frequency, rate or extent of microtubule polymerization or depolymerization.

Identifier: GO:0031111
Synonyms: down regulation of microtubule polymerization or depolymerization; down-regulation of microtubule polymerization or depolymerization; downregulation of microtubule polymerization or depolymerization
Parent terms: is a regulation of microtubule polymerization or depolymerization; is a negative regulation of cytoskeleton organization
Regulates: negatively regulates microtubule polymerization or depolymerization
Child terms with annotated genes: negative regulation of microtubule depolymerization (36); negative regulation of microtubule polymerization (20)
Aspect: biological process
Evidence codes: ISO sequence orthology; ISS sequence or structural similarity

Genes annotated directly (2):
- Fkbp4 (FKBP prolyl isomerase 4): involved in, ISS
- Clasp1 (cytoplasmic linker associated protein 1): involved in, ISO

Further genes annotated to more specific terms (53):
- Apc (APC regulator of WNT signaling pathway)
- Arhgef2 (Rho/Rac guanine nucleotide exchange factor 2)
- Arhgef7 (Rho guanine nucleotide exchange factor 7)
- Atxn7 (ataxin 7)
- Bbof1 (basal body orientation factor 1)
- Bmerb1 (bMERB domain containing 1)
- Camsap1 (calmodulin regulated spectrin-associated protein 1)
- Camsap2 (calmodulin regulated spectrin-associated protein family, member 2)
- Capzb (capping actin protein of muscle Z-line subunit beta)
- Ccdc88c (coiled-coil and HOOK domain protein 88C)
- Cdh5 (cadherin 5)
- Cib1 (calcium and integrin binding 1)
- Ckap2 (cytoskeleton associated protein 2)
- Ckap2l (cytoskeleton associated protein 2-like)
- Clasp2 (cytoplasmic linker associated protein 2)
- Clip2 (CAP-GLY domain containing linker protein 2)
- Clip3 (CAP-GLY domain containing linker protein 3)
- Diaph3 (diaphanous-related formin 3)
- Dyrk1a (dual specificity tyrosine phosphorylation regulated kinase 1A)
- Eml2 (EMAP like 2)
- Eml4 (EMAP like 4)
- Fgf13 (fibroblast growth factor 13)
- Gas2l1 (growth arrest-specific 2 like 1)
- Gas2l2 (growth arrest-specific 2 like 2)
- Hdac6 (histone deacetylase 6)
- Hdgfl3 (HDGF like 3)
- Inpp5j (inositol polyphosphate-5-phosphatase J)
- Katnb1 (katanin regulatory subunit B1)
- Map1a (microtubule-associated protein 1A)
- Map1b (microtubule-associated protein 1B)
- Map2 (microtubule-associated protein 2)
- Map6d1 (MAP6 domain containing 1)
- Mapre1 (microtubule-associated protein, RP/EB family, member 1)
- Mid1 (midline 1)
- Mid1ip1 (MID1 interacting protein 1)
- Nav3 (neuron navigator 3)
- Sgk1 (serum/glucocorticoid regulated kinase 1)
- Snca (synuclein alpha)
- Specc1l (sperm antigen with calponin homology and coiled-coil domains 1-like)
- Spef1 (sperm flagellar and cilia associated 1)
- Stmn1 (stathmin 1)
- Stmn2 (stathmin 2)
- Taok1 (TAO kinase 1)
- Tbcd (tubulin folding cofactor D)
- Tpx2 (TPX2, microtubule nucleation factor)
- Trim54 (tripartite motif-containing 54)
- Ttbk2 (tau tubulin kinase 2)
- Tubb3 (tubulin, beta 3 class III)
- Tubb4a (tubulin, beta 4A class IVa)
- Tubb4b (tubulin, beta 4B class IVb)
- Tubb5 (tubulin, beta 5 class I)
- Tubb6 (tubulin, beta 6 class V)
- Wdr47 (WD repeat domain 47)
